Disease: Renal dysplasia and retinal aplasia (disorder)
Species: Homo sapiens
Database: DisGeNET, curated associations
UMLS: C0403553
Class: Disease or Syndrome

Associated genes (12):
- IQCB1 (IQ motif containing B1): score 0.69; GENOMICS_ENGLAND, ORPHANET; 1 papers
- NPHP1 (nephrocystin 1): score 0.61; CTD, GENOMICS_ENGLAND, ORPHANET; 3 papers
- CEP290 (centrosomal protein 290): score 0.54; GENOMICS_ENGLAND, ORPHANET; 3 papers
- NPHP4 (nephrocystin 4): score 0.53; GENOMICS_ENGLAND, ORPHANET; 1 papers
- WDR19 (WD repeat domain 19): score 0.52; GENOMICS_ENGLAND, ORPHANET; 1 papers
- SDCCAG8 (SHH signaling and ciliogenesis regulator SDCCAG8): score 0.51; GENOMICS_ENGLAND, ORPHANET; 2 papers
- NPHP3 (nephrocystin 3): score 0.51; GENOMICS_ENGLAND, ORPHANET; 1 papers
- CEP164 (centrosomal protein 164): score 0.50; GENOMICS_ENGLAND, ORPHANET; 1 papers
- INVS (inversin): score 0.50; GENOMICS_ENGLAND, ORPHANET; 3 papers
- SCLT1 (sodium channel and clathrin linker 1): score 0.31; GENOMICS_ENGLAND; 3 papers
- IFT54 (intraflagellar transport 54): score 0.30; ORPHANET; 1 papers
- POC1B (POC1 centriolar protein B): score 0.30; GENOMICS_ENGLAND; 0 papers
